Organism: Mus musculus (genes given as human orthologs)
Source: Harmonizome dataset Allen Brain Atlas Adult Mouse Brain Tissue Gene Expression Profiles
Set type: tissue
Association: gene-tissue associations by differential expression of gene across tissues
Measurement: gene expression by in situ hybridization

High expression (705):
TRH, MYH11, SWI5, SMOC1, RXRG, SSTR1, SIX1, DACH1, PLCZ1, MARCKSL1, PSMB5, RNF130, YIPF5, SERTM1, BEX1, CENATAC, SMPD4, GRXCR2, TNFAIP3, SELENOT, POMK, CUL1, AP3M2, RAB11FIP3, ANKS4B,
WDR13, MACC1, MTCL3, KCTD6, TCEAL9, PROZ, ERC2, PRKCZ, HINFP, TXNDC9, RNPEPL1, MTFP1, PPP2CA, SLC2A3, RCC1L, GABRA3, AP5M1, ASIC2, CIMAP2, CAMK2D, POFUT4, ARMC7, ILKAP, PEA15, CCDC59,
AP2S1, NEDD8, C11orf58, CARM1, IL27, CENPN, TNFSF4, YLPM1, NCAM2, HRAS, COPS8, RPRM, HSD17B10, CNOT1, NOP16, SAA1, CDH13, EIF2B2, LYPD1, TRIM25, CMTM4, FEM1A, TRMT5, ARMC10, TRAPPC6B,
DPM1, RRP7A, GPRC6A, MIP, CLSPN, YAP1, SSR3, GPS2, NME8, ACTR2, GJB2, EMC4, POGLUT2, SGCE, GRHL1, SDC3, DLG5, ATAT1, NELL2, MYBBP1A, DNAJB11, NDN, MRPS31, XRCC6, FAM241B,
SELENOK, GINS3, CHCHD6, FBH1, KCNC4, PTBP3, OTULINL, UNC5D, GPRASP1, IL2RG, EPHA6, CEP170B, UNC13B, NOL11, HLCS, COL23A1, RPS7, SORBS2, INTS13, SLC30A3, GNPAT, KCTD4, EIF4G3, KDELR1, MRPL27,
RAPGEF4, ZBTB17, RNF167, SF3A1, PRR15L, CCNY, KCNF1, PSMA1, RNF121, RNF10, CDK9, HPS1, SLC25A22, PFKFB4, KLRG1, ZBTB35, VPS26B, SEPTIN6, HBS1L, OXTR, SLC16A14, PXN, SUGP2, FNDC3A, ERLEC1,
MOXD1, DRP2, MSH3, NR2F1, ACVR2A, FILIP1, TRUB1, EIF3B, PRR12, BOP1, ZNF226, DHX30, FNDC7, CRIM1, KAT2A, GORASP1, TMLHE, PRKRIP1, ATP6AP1, WWP2, THOC3, AFG3L2, BROX, TRIM24, PTPN1,
NFU1, PPP6R3, SPPL3, FAM181B, ANKRD10, AK5, TMEM68, ERLIN1, AP2A2, TRPC4AP, CNBP, CYP3A7, REXO2, ZNF239, BCL2L2, CPD, ABCC6, VASH1, NUCB2, PSAP, SDHB, RAC1, LHX2, RAD54L, CA8,
VIL1, VLDLR, OTOL1, PAK3, SARAF, E2F4, NUCKS1, MRO, SERP2, PPM1G, AGTR1, ZSWIM3, DUSP26, SHMT1, CDH7, XPO7, DBN1, CMPK1, CELF3, NLE1, KIF11, ATP6V0A2, STX12, SLC25A23, ZNF627,
WDR74, DPY30, TCP1, MPP2, CENPT, MAPKAPK2, SMPDL3B, NKAIN2, EIF3G, FYCO1, ANKZF1, AZIN1, ERF, KIN, CRTC2, CDO1, TBPL1, C8orf58, TM4SF4, DPCD, CDRT4, KYNU, PAX9, KRAS, CER1,
UNCX, HNRNPD, MEIG1, GCC2, BMPR2, UCP2, BCL9L, SCN3B, SEC63, GSPT2, STN1, FZD3, TIA1, SMARCA2, RAB27A, SLC44A3, SYT13, CCDC181, ENTR1, OGFOD1, KCNV2, WDR47, ARHGDIA, FANCE, TERF2IP,
EMC3, IL25, PPP1R7, MRPL52, LANCL2, DPPA2, TFPT, SLC35G6, PKHD1, EIF3C, PKIG, PPOX, AUP1, GMPR2, FOXO1, GNB1L, SLC44A4, ZDHHC6, SPTLC1, SLC25A35, MACIR, ZWINT, ATAD1, GTF2H4, SHMT2,
FBXO6, FNBP4, EML6, KNG1, CD40LG, FSCN1, NMT2, MATK, PDK1, LRRN2, SNIP1, FBXO45, TMEM183A, ABCA8, RTN1, HDGF, B4GALT3, NUP43, SH3PXD2B, MRPL44, RPS24, ACKR1, BTG3, GOLM2, CLIP1,
EEFSEC, YIPF4, PODNL1, CORO1A, GDF9, RAB7A, CPNE6, B3GNT4, PROC, MAPK8IP2, RNF25, SPACA1, RPS6KB1, USP16, LPIN3, PRRC2B, BRINP3, ZFAND3, NEURL4, ANGEL1, PHF23, EIF4EBP2, NT5DC2, MDFIC, LENEP,
PPM1J, FCSK, GTF2A2, GTF2F1, PSMD2, ABHD14B, EIF4ENIF1, NUDCD3, AHSG, TSPAN13, ARGLU1, DPY19L3, MRGPRX2, PUM1, XDH, TWSG1, PGBDF, GATB, EIPR1, FBXL6, ERN2, ALDH18A1, NUB1, ARHGEF9, PRKAG2,
DMBT1, CA4, ABHD16A, NNMT, CLDN19, GABRB1, TBC1D10B, PDCD4, FOXJ3, CFAP119, STC1, STIM1, PADI6, TMEM218, MACO1, ZXDC, DDX25, GPR85, TADA2A, DNAJC10, PUS10, PTRH2, PEX3, SLC7A14, PDXP,
IFT122, CHMP2B, SLCO2B1, TSR3, HNRNPDL, RASGEF1A, SHTN1, CCNB3, COX16, TRMT2A, ADAM33, BTBD9, PKM, CDK7, MET, REEP6, ATP1A1, LIM2, KCTD16, RBM34, CD247, EIF4G1, SNCB, TMEM213, CLDN10,
POC1A, TRAM2, CYP27B1, PRR3, HMG20A, C19orf25, GNG7, EGLN2, N4BP2L1, PBX2, EIF2S1, NANP, ERGIC1, SDCBP2, HINT2, USP10, ELMO2, GALNT11, MCM4, BAZ1B, KDM8, ARF6, WNT8A, UBIAD1, TMEM263,
CFAP20, PLXND1, GRAMD1A, PTX3, JUN, ZGPAT, PSMD10, GMIP, ANTXR2, METAP2, PDE6A, ALKBH2, SNX12, RGL1, CXCL13, ADCY9, DERL1, YPEL1, FBXO16, LRBA, BCAT2, USH1C, SERPINB8, ADCY3, CCDC169,
CADPS2, NANS, GABBR1, L2HGDH, PAQR3, TCEAL6, LIMD2, LCK, CETN3, VRK2, NEURL1, FGF4, MYO5B, B4GALT6, PBLD, ADGRL2, PLEKHA1, TEK, CHMP1A, TRPC7, GTF2F2, MYH4, NAPA, TSGA10IP, RNF214,
HSD3B7, CCRL2, RFC5, FJX1, ATP6V1C1, RCC1, PLPPR5, MCOLN2, FBRS, PRR14, TAP2, TOMM6, JUND, LCMT1, DCTPP1, CHST1, GINS4, CIAO3, PDSS1, HMOX2, ADCY4, KIFC2, SLC46A3, RHBDF2, MEP1A,
SERPINA6, TPP1, TCEAL5, PDC, ANKRD46, MYO1H, KREMEN2, PFAS, KLK12, TSPAN7, NCOA2, ELOA, AVEN, XKR8, PSPH, PRELID1, ZNRF2, RNF2, CUZD1, KPRP, UHRF1, AMZ2, COPZ2, NADK, TMEM9,
TMEM38A, PSD, B3GALNT1, CWC27, SF3B3, NDUFAF3, HAUS8, SPNS2, SLAIN1, PSMC3IP, SLC25A12, CNOT6L, SLC25A26, AURKB, DAB1, SLCO4A1, NVL, ABHD5, PDE9A, DMWD, OSBPL10, CSRNP2, ZCCHC9, LYSMD3, SMARCC1,
HYAL3, LIME1, ANKS1B, VPS4A, NABP2, CPT1C, ARMH1, E2F3, HEYL, RBM10, B4GALNT3, NUDT3, ATP11B, CREM, NHSL1, HNRNPK, SLC26A2, PRPF8, DIO3, CHIA, LRRC57, LRRC42, PTPN6, NXNL1, CCDC22,
MAPK3, TRAF1, WIPF1, HSPB7, OLIG2, MFAP2, QSOX2, RTN4RL1, NLGN2, SHPK, TIMM17B, ERCC1, SBSN, FCHO2, RAD51AP1, PIWIL1, CRY2, FGF13, MELTF, PTH2R, MAT2A, PLEC, EPB42, ZFP37, ATG10,
GLCE, BID, SIM1, SCLY, SH2B1, TSPYL1, IFT38, RBM26, RSPO3, SYNGR3, EIF4A3, PUM3, GPATCH2, PLD3, PLAC1, SPATA2L, HOXD1, DENND10, HAUS3, RMND1, SLC4A10, KRT23, SMAD3, CDK19, DNAJA4,
RNF224, GMDS, NUF2, SLC15A1, PGBD1, REEP5, PTPRK, TBC1D10A, UQCRC2, HSD17B4, DPM2, SPRYD4, CLDN6, ZNF335, CMBL, CMTM7, LSM12, PGM2L1, SUPT5H, TRAM1, POLA2, COL5A2, TASP1, COMMD10, CDH16,
COL4A1, AKIRIN1, LTK, AXL, ANAPC16, TIPE3, ZNF354A, DCTN2, RNFT1, PLXNC1, ADGRL3, PLEK2, BDH2, RPL19, HPCAL4, SLITRK5, RALGPS2, GTF2E1, CYP3A5, CCDC148, CDC42EP5, CCL22, NAGA, ROR1, GOLGA2,
TRAFD1, PRKD2, ALDH3A2, AREL1, SCP2

Low expression (831):
CIB3, CLCA4, PTER, CLDN22, RDH14, STAG2, B3GALNT2, CARMIL1, ENDOG, OCIAD1, EYA4, CCDC116, TAS2R10, GPR179, DBX1, MYO1A, ICMT, POLA1, NOD1, MTRFR, KLC4, PTPRM, PLA2G1B, NMRAL1, CHCHD1,
PPTC7, PHLPP1, ENPEP, ITFG2, TRIM6-TRIM34, NR0B2, QRICH2, C14orf93, ANTKMT, OR6K2, OXLD1, HDX, TSGA13, PARPBP, RAB44, ANKRD44, MRPS11, PATE2, FAM170A, DNHD1, PABPC4L, SUCLG1, PPP1R10, VWA8, TOM1L2,
KIFC3, SOD1, PIEZO1, GPX2, LRRC71, PLCE1, NR5A1, DYRK1B, TMEM95, TLCD3B, SOX13, KIF26B, IL17RE, TSGA10, SPESP1, PI4K2A, DNAJC11, EXOG, STXBP3, LARP4, STARD5, DDIT3, RGS5, ADAMTSL3, LRRC10B,
TIFA, ADGRG1, CLUH, GP6, RPS6KB2, SLC26A5, CNN3, CCDC120, IDH3B, GPR183, STK36, FNIP2, EIF4A2, DMAC2L, HELQ, SF3B2, DCAF8, PNN, MROH1, OGDHL, UNC5B, ASB10, KLF1, PCGF2, FBXL18,
MLPH, JRKL, OPTC, GSDME, MRGPRX4, IDH3G, TBC1D15, SYNPO2L, LLPH, TOP1, CDK5, PSAT1, REG1B, SLC28A3, FUT4, HSP90B1, CENPO, PHIP, GIP, EPHB1, PPP1R14A, SIRT2, TMT1A, SLC25A39, PUSL1,
RIPPLY2, TUT4, FAM174A, HSPA4, B4GALT4, GPX4, KLHL9, TUBE1, ZFP91, BSDC1, ST8SIA1, VAMP5, DDRGK1, CHCHD3, PUS7L, IGLON5, H1-6, MOV10L1, NFASC, PDP2, DIP2B, SLC16A1, NUDT18, UGT8, MTUS2,
CKAP5, RING1, LYPLA1, RUFY2, C9orf50, CNPPD1, RPRD1B, FBXO33, NR1I2, ADIPOR2, SIK3, SOX9, MAP1B, SLC7A10, URGCP, TMEM190, PLEKHG3, TUBB1, PNPLA6, PIGV, PAQR8, FBXL17, LNPEP, SERINC3, OAT,
NFATC2, DESI1, FAF2, LLGL1, DRC2, NUP210, CLDN11, GHITM, MEN1, COPS5, SLC35A5, FBXW8, AZIN2, DAAM1, ALDOA, FGF18, GRAMD2B, MGAT4B, GRM6, CLSTN2, SRL, ALDH2, C9orf72, STIP1, EOGT,
SLC22A15, PHB2, CARMIL2, RTRAF, HERPUD1, TRMT1L, THY1, AGBL2, COL27A1, ZNF689, CEACAM19, KITLG, SNX14, SP8, ZMYND19, CTTNBP2NL, NDUFA12, GOLIM4, MAP7D1, BBX, OPALIN, ACTR1A, DMAP1, CAVIN4, GUCD1,
DRC4, RAD50, MATN3, DEPDC5, GPM6A, METTL21C, CNTNAP2, ZDHHC9, NUP210L, SLC40A1, COPA, CHAF1B, CD300LG, NDE1, KIF5A, TSPAN17, CERS2, GZMH, FTO, SNX9, GAB1, ESRRG, IAH1, NPC1, MYADML2,
KRT32, DRG1, GPANK1, CHEK2, TRIM36, SEMA7A, ARFGEF2, ARHGAP21, FAM193A, OR52B4, NKAIN3, TEDDM1, SLC27A2, SLC9B2, RRP1B, ZFP36L2, S100A1, PIK3C2G, MXD1, LRRC8C, SORBS3, IGSF9B, GOLPH3, CPM, SLC12A2,
ODAM, CFAP263, CENPF, CCR4, PSMA8, FN3K, PROM1, SLC15A4, ARHGAP35, TMEM192, HEXIM2, WDCP, PTGER1, TMEM132C, UQCR10, ABCB9, HIPK3, XPNPEP1, SEPTIN7, SNX19, CHRNB3, GADD45A, ANGPT4, CENPI, TCIRG1,
SYTL2, LRIF1, EDIL3, DDX11, MYO1D, TNNT2, FBXO22, NBEAL2, TAS2R1, PLCL1, PMM2, TMEM33, IARS2, CHODL, CLDN5, CLIC4, RBM3, RDH16, TIMM10, PCDHGB3, LPAR1, PDCL, CCDC18, SLC16A12, TSPAN11,
JAM3, ZPBP, LGI4, MAP7D2, CCM2, RPS4Y1, MVB12A, MAP4K4, INTS11, NR1D2, COPS3, TAGLN3, ONECUT1, CCDC97, EIF1B, PTCHD1, TANGO6, CMTM2, DOK1, RYK, SPATC1L, NOX1, SGK1, RINL, CSF1,
CADPS, CRBN, GNB3, MKNK1, EGFLAM, CEP68, ZFP1, PLBD2, FAM114A2, KLHDC8A, VIPR2, IFNGR1, TCFL5, BMF, NSMAF, SLC35E2B, NUFIP2, HPF1, PARD6A, METTL26, CNGB3, COX5A, MIER3, LGI3, INPP5A,
CLASP2, AMIGO1, TRAP1, MGA, PAX4, RSAD2, ATIC, ZNF182, RASA4, MTERF2, ERGIC2, TPH1, TRMU, UROD, NFAT5, PCDHB15, TRIM66, ALMS1, SPOP, CCL17, SEC24A, SREBF1, H4C16, CRYBB3, CASP8AP2,
NUP98, KIF13A, COX4I1, LRRC43, AVL9, EBPL, PCID2, HP, DDR1, GFER, TULP3, CRYBA2, PEPD, MRPS9, TUBA3E, EZH2, NKTR, PCDH10, NFATC3, TINF2, ACSL3, SYPL1, DNMT3A, MTO1, GPR22,
CHCHD10, CORO6, ACBD3, REPS2, MSANTD4, FNBP1, CFAP36, PRSS58, HSPA9, LOC101929469, LETM2, FLT3, UBE3C, ZNF385A, FGF16, C1GALT1C1, SVOPL, DHX35, GPHA2, SLC27A4, ESAM, ATG3, POU2F3, DLEC1, CXXC4,
KCNA2, ZNRF4, CPEB2, HADHA, ENTREP1, PHF3, SNPH, FRYL, JAM2, FRMD5, P2RX5, BYSL, CDR2L, SLC26A1, TPST2, PDIA6, TOP3A, DNAH12, FAM161B, CHCHD7, GNRHR, ATP5F1C, OR4C45, FOXJ1, CCDC6,
NIF3L1, HCCS, ARHGEF10L, FKBP15, MOCS2, TJP3, SYCP1, LMO4, ERMARD, UCKL1, STRBP, FGF7, QNG1, ADPRH, ARRB2, CD82, SNW1, ERI1, DOCK11, ZNF764, TXNDC16, RAD9A, ABCA4, ACTG2, TIRAP,
DHDDS, TECR, NAGS, UBA7, ZFYVE1, BAZ2A, C4orf36, METTL3, LGR6, RHOA, GPR20, PFDN5, NIPSNAP1, N4BP3, CREG1, SETBP1, NUS1, KL, FGF1, SBK3, RNF103, MAP4K2, WNT5B, NEDD9, BCKDHB,
TJAP1, PREX2, ADAMTS6, GSN, NUDCD1, GTPBP8, VAC14, LRRC72, VEPH1, GXYLT1, PDE8A, GTPBP4, LRCOL1, EMB, SLC25A42, NDUFAF5, EGFL8, ABCC5, SZRD1, NEU1, POM121L2, OR4K5, TMEM25, DNAJC25, VEGFB,
MRFAP1, BPGM, CCP110, EIF2S2, KLK6, LIMS1, EMX2, MSH5, MSX1, POU3F2, PAQR5, SLC35B1, RPL15, KCNJ10, P2RX4, CCDC191, HES1, ZBTB1, ITPR3, PPP2R5E, GADD45B, PSMC6, PIDD1, ZNF488, SMG7,
RUSC1, CST3, NDRG1, ZNF260, SLC13A2, DDX42, NCCRP1, PGM3, RTTN, ABCD3, UGCG, FAM53C, TP53I13, LTC4S, ZBTB45, THRAP3, RBMS1, NDUFA10, SEPTIN4, PPP2R2D, KCNS3, REL, OR5I1, DNAJC9, TMEM266,
ADCK5, NEUROG1, TMEM41B, RAMAC, BLTP3B, IWS1, SNRNP35, PPIG, SPARCL1, IQSEC1, PPP1R3F, TREX2, MVB12B, CASQ1, LRRC47, SMG1, GPR107, NAA50, PHGDH, CCT6A, ASPA, CD248, KIAA0930, MKKS, MCAM,
NTN4, STRAP, GATA3, TMEM250, DDX50, FAM135A, PSMB9, CALCB, DENND6A, KIAA2013, NEIL1, ZSCAN29, RNF112, CCNL1, CPNE1, TPRKB, PKHD1L1, EEIG1, PDZD7, SLC46A2, CAPN10, TPI1, EMC8, FSD1, WHRN,
EBF2, GATM, MAG, DPYSL2, CECR2, WDR54, TBX22, BRDT, ZNF251, SLC45A1, PIK3CA, HDDC2, SLU7, ST6GALNAC4, LOC100507656, GABRR2, TAS2R13, HAPLN4, NDUFB8, MPP7, SYT3, CA2, MAP2K6, H2BC4, KRT84,
HAUS2, GSR, DTWD2, RABAC1, IFT140, ACO2, ANXA5, HJURP, ANKRD34B, SPOUT1, PLEKHA2, FMO4, LYNX1, MBP, TTBK2, KLK14, SPTAN1, ACSS2, CLOCK, MMRN2, PPP2R3A, SLC38A2, PDCD6IP, ZRANB1, COXFA4,
ITCH, PRORP, AIG1, NDUFB5, CEP164, MSL3, PAX2, SAYSD1, KCNJ8, AK7, AHCYL1, BCAS3, IL36A, TMEM126B, IMP3, PGGHG, SLC12A5, PHB1, HIVEP1, RPAP1, SYT15, PCDHB11, DISP1, COX7B, HAUS6,
WNK1, CDKN1B, RPL7L1, ADPRM, USP54, S100B, EYA3, SHCBP1, SDCBP, INPP4A, FBXW5, TCP11L1, PAQR6, ABRAXAS2, MUL1, EIF3E, ABI1, CRYAB, WFDC8, MAPKAPK5, CYCS, MSANTD3, CD3G, PARP3, ACADL,
FHIP2A, PLIN3, BCAT1, YIF1B, FASTKD2, TMEM238, SPRYD3, PKN3, MAST2, TNXB, PGCKA1, GFRA3, NR1H2, FBXO3, LMTK1, RAB5A, IL7R, PLXNB3, PTGER3, REM1, C10orf88, SFXN5, TMPRSS3, BRD1, ABCF2,
H2BW2, IGSF23, PCNP, CST6, ADAM9, ZBED5, COLEC11, MPPE1, ARHGAP23, VPS72, EIF1AY, ATRX, KIAA0513, MISO1, BACH2, PLAAT1, ENPP2, YIPF1, AP2A1, NEFL, BICD1, HIPK2, SCN1A, PHF5A, GPC2,
SPAST, TRMT44, RTKN2, NEU3, SLC24A2, COPS6, FAM234A, SLC7A13, SOS1, USH2A, GREM1, TFPI2, NARS1, APLN, NFE2L3, PKP3, KANK1, DUSP10, STK25, SLC38A5, MAFG, ZNF407, MAP2K7, CAB39, CTNNA1,
SLC44A1, AGTRAP, CHD9, IFFO1, CPT1A, ZFP30

Gene set: superficial stratum of the VAP
